Organism: Homo sapiens
Source: Harmonizome dataset Allen Brain Atlas Adult Human Brain Tissue Gene Expression Profiles
Set type: tissue
Association: gene-tissue associations by differential expression of gene across tissues
Measurement: gene expression by microarray

High expression (569):
PCDH11X PCDH11Y CDH4 GLRA3 HTR3A NR2F2 TEKT5 S100Z SMARCA2 ADGRG1 GLUD2 OCM2 FYN FAM107A R3HDM4 ACVR2A OTOF TRHR HS6ST2 LONRF2 SCN5A NKAIN3 FAT4 RPRM ADGRL3
CSPG5 EFNB3 P2RX2 LINC00260 ARHGAP6 LRP1 LOC392145 PTPRZ1 ZMYM3 GRP TG PDYN FGFR3 LRIG1 PCDH17 ENHO WDR44 ATP2B4 NOS1 MLLT1 PPM1M PPP1R16A C6orf118 KCNG1 ADRA1A
RFX3 DHRS3 DCSTAMP EFNB1 SLC1A4 LAMA3 CSMD3 MATN2 CACNA1H TBL1X MIB1 GMDS MAP2 MTARC2 DCX MOXD1 HES5 PPFIA2 PPP1R3C AUTS2 RAB3B ALKAL2 CCDC62 CFAP58 TMEFF2
FOXK2 NCAM2 DDX10P2 OTUD1 TP53I13 POM121B ADIRF ERBB4 LPCAT1 TOX3 CD36 ARHGEF26 C2CD2L RNF217 LSM12 ADGRA3 ZNF837 PSPC1 GREB1L SUSD4 TRAIP PPP1R3G STON2 PDGFB UNC5D
CASK NTSR2 SMARCD3 CLDN7 NCAN CPLX2 TIPE3 SLC25A18 TBC1D1 SLC4A4 TTC28 ARX PABIR2 METTL26 BCL9 IL33 RAB36 TAF7L DRAXIN PLB1 GLUD1 PHF14 NR2F1 ARGLU1 EGLN1
SLC15A2 OPHN1 ETNPPL IGF2BP3 NNAT RAMP1 RAB34 IL27RA KCTD4 FABP1 NRP2 DSP FAM181A TTYH1 PTMS SFN DIAPH3 AQP4 LINC00158 CPE LTBP4 GSTM5 FAM149A PALLD SLC18B1
MINK1 NCAM1-AS1 FHL1 GOLM2 WDHD1 DERL1 LETR1 DCLK2 STRN4 PLPPR3 TBL1Y PHYHD1 TRPC4 MEST PLPPR2 SOX9 MYB PIK3C2A MIR9-1HG SIPA1L1 CRIM1 GABRB1 CRLS1 PKIA GRIA1
MAN1A2 BCL2L10 ZBTB43 EPHA6 PHLDB3 PLEKHO2 RASA1 BRINP3 NAP1L3 C1QL2 CYP2D7 DTNA ZNF667 GABRQ NOVA2 UTS2B SEMA4A MLC1 PLIN1 DRC11 SUN3 LINC01547 KHSRP CFAP44 CTRB2
NLGN1 PLTP SPC25 NR2E1 LINC00689 RAB40B SDC3 PGAP1 AMOT PTN PLPP3 JUND ZNF831 LOC145837 PDE1B LAMA4 CACNA1C TRIB1 RPN2 C9orf152 SFRP2 UTP25 GEM CNGB1 IL34
MGC2889 PYCR1 SAMD3 ADNP VGLL3 DOCK7 AHNAK PRSS35 MACROD2 NXF2 PLPPR4 SOX2 LRRC4B RFC5 KIF7 TLE1 NADK2 CHRNA1 PARD3B AKAP14 OPRK1 CMTM8 MMP28 CXCL2 PTPRE
NEK6 HMGN5 SPATS1 GNAL ATP13A4 ELAPOR1 SLC7A11 NCR1 YWHAZ PTGFR PAK1IP1 CACNA2D1 ID4 FAM120A METRN MRPS6 EZR TENM3 DIO3 KCNC4 NR5A2 F3 MRAS LYPD1 NHSL3
MRPS17 CCDC74A VSTM2L GRIA2 LRPAP1 CFAP298 TDRD5 ZMYM4 CDH3 ZCCHC12 PVT1 CHPT1 TDRD9 DNAL4 ACADL GSTM1 BMPR1B PARD3 PRKCA TTC14 ALDH6A1 AHCYL1 MAP3K5 TNS3 S100A16
CCL17 HPGD NHSL1 NSG2 PKP2 LRRC37A6P TOP1MT MSL1 HMGB1P1 TMEM94 GNG10 C19orf44 SLC2A10 UBE2R2 FRRS1L RTP5 SORBS1 GJA1 CDH2 FERMT2 PUM3 STOX1 USP11 EAF2 NR3C2
CRYGA FLJ38379 NXF5 COL4A1 WDR37 RNPC3 ARB2A MIR137HG CLDN1 KIAA0319 HTR1D GPR88 TMEM272 DAAM1 MAMLD1 NPAS3 ASTN1 CDCA7 C6orf132 PLIN5 DAP MIR4435-2HG CFD CCDC74B KCNJ1
CCDC88C PABPC1L ZNF280B ZFAND5 TSPYL2 CHD3 DNAH7 RASGEF1A INTU SST RYR3 POR RAPGEFL1 PEG10 ZMAT1 TNR APOE LDOC1 CADM1 GARIN1B DHRS2 GRM7 CEBPA SBF2 TMEM200A
GABRG1 MGST1 HORMAD1 NKAIN4 RHBDD2 SLC35F2 CNOT12 FNDC3A LINC02716 TXLNB DMD CYP4Z2P FAM182B TMEM215 LY6H PEA15 PCDH8 PABPC5 RSPH4A PCNX1 NPTN LSAMP RHPN1-AS1 DEAF1 NHS
PON2 ILDR2 IL1RAP GALNT2 CAMK2D PTPRN2 SNTA1 FSIP1 ABHD15 OVGP1 NEK10 ELAVL1 IQCJ WDR97 MOCOS FGD3 NAV1 SLC43A1 APLNR SHISAL2A PAPLN DCDC1 PLSCR4 SGIP1 ABHD17C
PTPN7 STOM PBX4 TMEM254 BTG3 NPRL3 PLXNC1 CFAP92 FAM204A DYNC2I2 AJAP1 TMEM158 ARHGAP36 SERPINE2 WIPF3 PHGDH UPF2 LOC79160 ERBB2 AK8 TRIM8 TBC1D28 MAPK1 TPD52L1 SELENBP1
CITED1 CHST9 RNF126 ODAM ADRA2C UBR5 CYP4F11 SYNGAP1 GRAMD2A B3GALT1 FIBIN WWC1 LOC100129291 TLR4 CACNA1E TEX46 ID3 PRKAG2 NOL4 IGSF1 DIAPH2 HTR2C TRMT6 GABRP KIF22
ZNF346 RANBP3L RPS6KA6 LOC728024 NRXN1 ALCAM ZC3H14 MATR3 ZNF423 MAP1S ZNF510 USP10 GEMIN5 TTC3 CMBL AFAP1 ZNF84 ZDHHC14 ZRANB3 NEURL1B LRRN2 STARD7 BBOX1 PGR GOLM1
OR10G8 LOC100128979 RIN1 DCLK3 PLAAT4 ALDH5A1 CCDC157 RNF10 STEEP1 ALOX12P2 MT1H LPAR4 DNAH9 DUSP8P1 RNPS1P1 TNFSF13 ZC3HAV1L PRODH ZMYND11 ARID4A LINC02870 BCAN SPPL3 CBX5 RALGPS2
NT5DC3 SOWAHA SLC7A3 ALDH2 CCDC85B LOC400590 PTER GPC4 SLA NUCKS1 FGD1 CHLSN PALMD CHI3L2 OSBPL8 CENPO CELSR3 ADGRB1 RGS20 GPR137B TLNRD1 VPREB1 DENND10 SYTL5 GRPR
NXN KRTAP17-1 SLC1A2 BCL11B TOB1 MCOLN3 ROBO1 CPNE6 CANX JAKMIP1 RHPN1 LINC00923 ARMC2 NUDT19 TRPV3 GDPD2 NEGR1 SLC3A2 TMEM47

Low expression (933):
ALKBH3, PDIA4, MIS12, ACTR6, ENO3, REXO2, TIMM10B, LOC100272217, GFER, NMRK1, TOX4, PYROXD1, LINC00515, MRPS14, TRMT1L, LTN1, LSG1, USP48, ERCC4, AIFM1, STN1, EIF1B, ZNF584, SERTAD4-AS1, MRPL48,
RBPJP6, ZNF490, PSMC1P4, EIF2S2, RRS1, TM9SF1, DPM1, MRPS9, HPF1, SIK2, STK39, SNRNP40, METTL21A, TRAPPC9, PROCA1, PRUNE2, KLHL7, RPA3, SLC35C1, DNAJC27, MRRF, MIGA1, TFB1M, RNF214, SEC61G,
HSPA8, COX15, OSTF1, THAP6, TIFA, RILP, DCUN1D5, DDIT3, PHYH, LEAP2, MSANTD4, PELO, LMBRD1, DNAJC16, MKRN2, C17orf75, EVI5, COX14, SAP30L, RTRAF, MRPL47, HELQ, GOLGA2, TYW3, TPD52L2,
DUSP12, RTCB, COX17, CMC1, ZSCAN29, TRMT10A, SAMM50, METTL13, PAIP2, RP9, RFC4, GSTO1, MED8, IFTAP, KGD4, EXTL2, MANF, GNL2, NUP155, SCYL3, KCTD9, COPG2, RTCA, ZNF655, ING3,
GBE1, DLST, PLA2G4C, CCNDBP1, OSTM1, POLR3D, JKAMP, C14orf119, CDKN1B, RCCD1, ALDH1A1, STARD9, NUDT22, KCTD9P6, ATG3, METTL23, MTDH, HYPK, GTF3C3, HMGB2, MPP1, DCLRE1C, OTULIN, TATDN1, MRPL22,
CREBZF, KLRG1, TRMT61B, EML2, RPUSD4, ATP5MC3, CFL2, SKIC8, C8orf76, C2orf92, COA1, EIF2B2, LOC644006, TMEM14B, SLC5A6, SNX6, CILK1, PCBP1-AS1, BFAR, SAP18, NPLOC4, OXNAD1, MLPH, RBKS, ORC2,
CYB5R4, EZH1, SLC29A1, ZNF222, RIPPLY2, NSMCE2, ABHD16A, RRP15, TBC1D2, TUBGCP5, TM9SF2, LY6S-AS1, RABEPK, ZFP64, NSUN5P1, COPS3, RNF121, RAB33A, ZNF143, DLD, SLC24A2, GATD3, TMEM184C, RIT2, SMNDC1,
ERICH1, CEP126, TRMU, RINT1, B3GALT4, ELP6, AIMP1, SFXN4, ARCN1, MORF4, VPS26A, RETREG1, CSTF2T, CISD1, RAP1GDS1, ACAT1, SERF1A, CUL4A, NFKB1, CIAPIN1, DEDD, PMPCB, TMEM192, NOAZFP, ZSCAN2,
MINDY3, KEAP1, COPA, DOK7, MCEE, PRDX5, PGK1, PSMB5, CTSL, KIZ, PRKAB2, CUL2, OSGEPL1, CKAP2, SCLY, CHCHD4, MIMS1, GTF2A2, C11orf24, ZDHHC17, BET1L, CWC25, IER3IP1, TRPC3, SWI5,
RBBP9, NGDN, PVALB, ITFG2, DRAM2, MREG, GMPS, FASTKD1, SLC9D1, UQCC1, CCT6A, GTPBP8, IDH3B, THG1L, GPR180, HARS1, OGDHL, POGLUT2, IVNS1ABP, MORF4L1, TMEM59, SLC25A24, NDUFB2, PLEKHB2, MIX23,
SPOPL, BCAS3, GHDC, CNIH1, MRPL27, SLC31A1, TAX1BP1, GLRX3, MCF2L-AS1, GLA, OXSR1, SLC25A32, SDHC, DAZAP1, ZW10, WDR41, NEDD8, POFUT4, GMPR2, SYT15, DENND5B, CHCHD2, MFSD11, AMER1, TSEN15,
BOLA3, OGFOD2, CCNB1IP1, RRM1, PPA1, SEC23A, CREB1, NDUFA9, PIK3C3, APBA3, DORIP1, ACTR10, NDUFV2, SKIC3, MALSU1, PRPSAP1, C6orf136, RARS2, POLR2K, PECR, ARL2BP, LOC100289361, AOPEP, USPL1, HR,
NSRP1, VDAC2, MRPS18C, LONP1, FLJ16124, CCDC186, MYO9B, RAD54B, SFTA1P, SLC39A7, CTSD, TTC21B, LAMA2, NRM, AUH, ANXA6, ZBTB8OSP1, TMEM60, RWDD1, TIMM9, HDHD2, FAM50A, TIMCCP1, ZFYVE19, SRP68,
CPEB1, FAIM2, KIAA0232, APH1A, CPSF3, LSM5, BCOR, DDX39A, SVBP, NUCLEOLIN, TARDBP, UTP3, ZFAND2A, TTF1, NDUFB4, NTHL1, SPAG4, PCGF1, PGBD4, AAAS, MRS2, GOT2, INPP5K, VEGFD, TSLIG1,
DHRS7, MED30, DDT, RIOK3, MRPL39, PIGT, PSMD14, AIDA, SMPDL3A, DHX36, MSANTD2, EPM2AIP1, MED22, SLC33A1, WDR45, PDCL3P4, KARS1, LDLRAD4, LOC283701, P2RX6, MMADHC, WWP2, NIPAL3, ATP5F1B, SPTY2D1,
LINC00174, MSH6, RALGAPA1, TMEM198B, BLVRA, GIN1, YBEY, DDHD2, KLHL20, SHD, FANCD2, PSMD2, KATNA1, PPP1R3E, DHX8, ECT2, SERINC3, AVPI1, THOC5, TIMM22, PSMC2, GAPVD1, MRPL33, ILK, NDUFS2,
TRMO, IDI1, PIGK, RELL2, FLII, TARS1, SF3B5, MDP1, EXOSC1, RNF34, PIGO, NAA20, NAE1, MRPL9, NUP107, MLH1, EMC3, SPAG9, MTO1, ABCA6, UQCC4, USO1, SPHK2, SLTM, CEP63,
FIS1, ELL2, GOLGA2P5, SNRPB2, PCBP3, RFWD3, DCBLD2, MED11, VPS33A, PDE7A, TAF7, STAT2, HSD17B1, SLU7, FBXO33, SGPL1, TBC1D15, DERA, PIGH, SNX14, AKR1C1, PCCA, MAP1LC3BP1, RPF1, SLC39A13,
RPGR, LYPLA1, TAF4B, SMU1, TMTC2, SIX4, YME1L1, INIP, TAF12, LAMTOR5, VMP1, TEFM, COMMD10, TRAPPC13, UVRAG, RNF220, ZNF507, CGRRF1, ARMCX3, JADE2, LOC727916, RNF14, SERTAD4, WDR36, AATF,
SDHAF2, KRI1, SLC35B3, ATG2B, MRPL46, KLHL24, GP9, HNRNPH1, CDC42BPA, RBIS, GGNBP2, SLC6A19, AQP11, TMEM245, KBTBD3, ST13P4, MFN2, ADAMTSL2, GLRX, ATP5F1A, ST3GAL6, MAT2B, PHF23, GABARAPL1, NADSYN1,
TMEM11, DUSP16, COL6A1, CYB561D2, IDH3G, ADO, UNC45A, MAGOH, TLE4, UFSP2, ZDHHC13, ZNF576, IMMT, THEM4, IBTK, FAM209B, WIPI1, CYTH1, DYNC1I1, ORMDL1, NTAQ1, FKBP7, PDLIM1, DNAJA3, SNX24,
MXRA7, UST, TMEM14C, FAM209A, HMBS, KAT7, HINT1, USP45, SPCS2, CLN8, DCTN6, RABGGTB, HIF1AN, RRAGC, SFR1, ANKRD13A, PKD2, COPS4, COX5A, TCP1, ARHGAP29, CTSZ, PNKD, PRIM1, TBL2,
ATG5, SNRPG, ADAT1, ACYP1, ATP11B, PDCL, REPIN1, TDP1, ZNF124, COL4A4, PGAM1, NDUFAF5, SMIM12, FRY, WTAP, MBTPS2, RAB5IF, UCHL5, RNF8, GMCL1, DDX1, GPKOW, EFHC1, PHB1, FKBP2,
SETD7, MST1R, DCAF13P3, GPN2, CIAO2B, TNFRSF4, TOMM22, RETSAT, FNTB, CHCHD2P6, SEC62, PPA2, SYPL2, MRPS18B, NOP10, FGF9, CCDC138, UBE2D2, TUBB4A, ELOVL6, MLYCD, DCAF10, GOLGB1, FIBP, ATG4B,
XBP1, ATP1B3, FASTKD5, ALG6, OSER1, EPRS1, PSMB6, PIM3, CDC26, ALKBH2, LOC100128239, COLGALT2, MKKS, MGP, PAN2, ELP1, ING1, ESYT1, RAMAC, EAPP, CDC123, PTPN20, LOC729317, SEPTIN12, RSL24D1P11,
MRPS28, RFESD, CCT4, METTL6, GDPD1, PHF5A, RICTOR, PLEKHH1, MRPL54, PPP1R15A, MRPS22, QRSL1, TPRN, TMX2, MTLN, CARS1, AHNAK2, SLC38A9, TMEM223, PWP1, RPS6KB1, SLC47A1, SCAMP3, GALT, KAT5,
ZNF34, ZNF684, COQ5, DNAJC17, SCRT1, LOC645181, BICRAL, ELAPOR2, GANAB, PSMC1, TNFRSF19, ASB1, ZMYM5, TGOLN2, EOLA1, EXOC8, GOLGA1, GCC1, OR4K1, LOC283683, PSMA5, LINC00294, GPATCH3, CEP104, KRT17,
CKS1BP6, ZSCAN31, MTMR2, ARL6IP5, PLA2G7, PSMD7, TCEAL6, NUP54, PARPBP, TMLHE, RNH1, CCT2, ASAP1-IT1, NEMF, FKBP15, ZNF793, FUT8, TMTC4, DXO, GDI2, KANSL2, RSRC1, SLC20A1, GK, KHDC1L,
PLXDC1, HEXD, SUCLG1, STARD4, UQCRH, NSUN5P2, RPF2, MORC2, CHD1L, AVEN, TENT2, LOC338620, PIP4P2, PSMB3, TM2D1, OR2M5, ANKS6, BLMH, GSTT1, ALG9, MAP3K14, TFCP2, SLC25A3, RAB11FIP5, TEDC2,
HBEGF, WASHC5, LOC100131170, COX11, RAD1, MOB2, MAEA, NUDT9, ZNF329, FANCB, SCRN3, SLC7A14, OPTN, LURAP1L, GPAT3, ZSWIM7, PC, PIGV, CCDC88B, NDUFA6, INSIG2, SNX16, MYO18A, PRDX4, ADIPOR2,
SLCO4A1, DCTN2, PSMC6, UQCRHL, GEMIN7, C12orf57, OXSM, SDHA, TMEM169, MRPL15, ZNF611, NFKBIB, PCOLCE, FBXO28, CEND1, RAP1A, KLHL18, ZNF827, SMG5, FADS6, PXK, MPPE1, TWNK, TMEM260, PTH1R,
IGIP, TIMMDC1, TM6SF1, SNAPC2, ABCB10, FBXO48, HNRNPUL2, MAPKAPK5-AS1, MNS1, CHAF1A, COMMD3, CASTOR3P, KHDC1, CCDC110, TMEM141, UGP2, RAB4B, GOLGA8CP, YEATS2, TIMM21, CCT6A2P, CD300C, HNRNPM, ITIH5, DTX4,
EIF2B5, WDR70, COPB1, MPI, NCOA7, IKBKG, HOOK2, RBP5, LOC100133091, DNAAF2, SMIM13, NKAP, NAXD, PNPT1, CNOT8, ACYP2, MRPL12, UQCRC2, KLHL27, NDUFA12, GBA2, RET, IDI2, STK38L, SENP2,
SUPT16H, MROH8, SNRPEP4, FXYD4, LMTK1, IK, SDHAP1, MED21, CORO2A, LOC402644, COL16A1, CIAO2A, DNASE1L2, TMEM128, POLG2, FAM90A12, TMCO6, LOC100287015, SUPT7L, BBS7, VCPKMT, PINX1, GTPBP10, SMPD1, ECRG4,
CREB5, PLPP1, PPM1A, MRPL53, KBTBD2, TIAL1, LOC645195, LOC154761, ZNF267, SLC7A6, C9orf85, HELB, ACAD9, NCBP3, APPL1, TFDP2, FDX1, TRAK2, NOMO2, CEP97, CHTOP, TRAPPC4, UFD1, ZBTB4, TTLL11,
CRADD, ABCF1, GABARAPL3, POLR3C, MFAP1, UQCRC1, LRCH1, CDK11B, FRMD5, USP13, LRRC47, CTSL3P, ZNF383, ARIH2, CCNB1, DPP3, TSPAN15, SDF2, CYCS, TEX261, SLC39A8, TFAM, FIZ1, HS1BP3, SNRPD1,
CCAR1, MAN2A2, ZIC3, ALAS1, GRPEL2, PSMA6, SEMA3E, MSX2P1, TMEM62, USP31, GALNT1, AP5Z1, ELMO1, DYNC1LI1, AHSA1, HSD11B1, NIF3L1, TUFM, FBXO31, CYB5A, ZNF134, ARF6, BAK1, LDLR, FECH,
CRYZL1, FBXL20, EMC4, NUDT1, CLP1, KIAA2013, SAP30, TTC27

Gene set: cortico-medial group, left
